# abnormal metatarsal bone morphology

Organism: Mus musculus
Source: Mouse Genome Informatics, Mammalian Phenotype annotations of single-gene genotypes

any structural anomaly in the five bones of the hindpaws/feet that articulate proximally with the cuneiform and cuboid bones of the tarsus and distally with the phalanges

Genes whose perturbation gives this phenotype (25):
- dmpy (dumpy): dmpy/dmpy PMID:7328306
- Sp3 (trans-acting transcription factor 3): Sp3<tm1Sus>/Sp3<tm1Sus> PMID:11472836
- Tal (talipes): Tal/Tal<+>; Tal/Tal
- Lnpk (lunapark, ER junction formation factor): Lnpk<Ul>/Lnpk<+> PMID:2338491
- Hoxd13 (homeobox D13): Hoxd13<tm1Ddu>/Hoxd13<tm1Ddu> PMID:8106170; Hoxd13<tm1Ddu>/Hoxd13<tm1Ddu> PMID:9659925; Hoxd13<spdh>/Hoxd13<spdh> PMID:11543619; 1 more
- Slc10a7 (solute carrier family 10 (sodium/bile acid cotransporter family), member 7): Slc10a7<tm1a(EUCOMM)Hmgu>/Slc10a7<tm1a(EUCOMM)Hmgu> PMID:30082715
- Ps (polysyndactyly): Ps/Ps PMID:4309830
- Cbfb (core binding factor beta): Cbfb<tm2.1Spe>/Cbfb<tm2.1Spe> PMID:16940420; Cbfb<tm1Spe>/Cbfb<tm2.1Spe> PMID:16940420
- Dlx5 (distal-less homeobox 5): Dlx5/Dlx6<tm1Levi>/Dlx5/Dlx6<tm1Levi> PMID:12112878
- Gli3 (GLI-Kruppel family member GLI3): Gli3<Xt>/Gli3<Xt> PMID:6049666
- Chsy1 (chondroitin sulfate synthase 1): Chsy1<tm1Lex>/Chsy1<tm1Lex> PMID:22280990
- Gdf5 (growth differentiation factor 5): Gdf5<bp-3J>/Gdf5<bp-3J> PMID:9012517; Gdf5<bp>/Gdf5<bp>
- Fgf18 (fibroblast growth factor 18): Fgf18<tm1Dor>/Fgf18<tm1Dor> PMID:11937493
- Ccp110 (centriolar coiled coil protein 110): Ccp110<tm1.2Asw>/Ccp110<tm1.2Asw> PMID:26965371
- Rpl38 (ribosomal protein L38): Rpl38<Ts>/Rpl38<+>
- Foxc1 (forkhead box C1): Foxc1<ch>/Foxc1<ch>
- Fgr (FGR proto-oncogene, Src family tyrosine kinase): Fgr<Mhdaali18>/Fgr<Mhdaali18> PMID:16964445
- Dlx6 (distal-less homeobox 6): Dlx5/Dlx6<tm1Levi>/Dlx5/Dlx6<tm1Levi> PMID:12112878
- Alkbh1 (alkB homolog 1, histone H2A dioxygenase): Alkbh1<tm1Klng>/Alkbh1<tm1Klng> PMID:21072209
- Hoxa13 (homeobox A13): Hoxa13<Hd>/Hoxa13<Hd> PMID:5519671
- Mmp9 (matrix metallopeptidase 9): Mmp9<tm1Tvu>/Mmp9<tm1Tvu> PMID:9590175
- Zbtb16 (zinc finger and BTB domain containing 16): Zbtb16<tm1Ppp>/Zbtb16<tm1Ppp> PMID:10835630; Zbtb16<7t>/Zbtb16<7t> PMID:20338044
- Bmpr1b (bone morphogenetic protein receptor, type 1B): Bmpr1b<Tg(ACTB-FLP)4917Dym>/Bmpr1b<Tg(ACTB-FLP)4917Dym> PMID:10631181
- Scube3 (signal peptide, CUB domain, EGF-like 3): Scube3<m1Mhda>/Scube3<m1Mhda> PMID:27815347
- Cxxc5 (CXXC finger 5): Cxxc5<tm1Kych>/Cxxc5<tm1Kych> PMID:25633194

Further genes annotated to more specific terms (14):
- Acvr1 (activin A receptor, type 1)
- Fmn1 (formin 1)
- Gas1 (growth arrest specific 1)
- Hoxd12 (homeobox D12)
- Lrp4 (low density lipoprotein receptor-related protein 4)
- Npr3 (natriuretic peptide receptor 3)
- Pth (parathyroid hormone)
- Rspo2 (R-spondin 2)
- Sfrp2 (secreted frizzled-related protein 2)
- Smoc1 (SPARC related modular calcium binding 1)
- Tbx15 (T-box 15)
- Tmem53 (transmembrane protein 53)
- Zeb1 (zinc finger E-box binding homeobox 1)
- Zic2 (zinc finger protein of the cerebellum 2)

Identifier: MP:0003072
Parent terms: is a abnormal limb long bone morphology
Child terms with annotated genes: short metatarsal bones (13); decreased metatarsal bone number (1); elongated metatarsal bones (1); fused metatarsal bones (7)
